microRNA set: monoatomic anion homeostasis (GO:0055081)
Species: Mus musculus
Database: miEAA, GO Annotations indirect mature

microRNAs (1):
mmu-miR-501-3p
